# Inh L5-6 Pvalb Kcnip2 (id:325)

Organism: Homo sapiens
Source: Enrichr library HuBMAP ASCT plus B augmented w RNAseq Coexpression
Set type: marker genes of a cell type
Resource: https://hubmapconsortium.github.io/ccf-asct-reporter/

Genes (102):
- ADARB2 (adenosine deaminase RNA specific B2 (inactive))
- ADCY8 (adenylate cyclase 8)
- ADGRB3 (adhesion G protein-coupled receptor B3)
- ADGRL3 (adhesion G protein-coupled receptor L3)
- ADGRV1 (adhesion G protein-coupled receptor V1)
- ASXL3 (ASXL transcriptional regulator 3)
- CA10 (carbonic anhydrase 10 (inactive))
- CADM2 (cell adhesion molecule 2)
- CALN1 (calneuron 1)
- CCDC177 (coiled-coil domain containing 177)
- CCKBR (cholecystokinin B receptor)
- CHRM3 (cholinergic receptor muscarinic 3)
- CHST8 (carbohydrate sulfotransferase 8)
- CLVS2 (clavesin 2)
- CNTN4 (contactin 4)
- CNTNAP2 (contactin associated protein 2)
- CNTNAP4 (contactin associated protein family member 4)
- CTNNA2 (catenin alpha 2)
- CTNND2 (catenin delta 2)
- CXXC4 (CXXC finger protein 4)
- DACH2 (dachshund family transcription factor 2)
- DDX25 (DEAD-box helicase 25)
- DLGAP2 (DLG associated protein 2)
- DPP10 (dipeptidyl peptidase like 10)
- ELAVL2 (ELAV like RNA binding protein 2)
- ELAVL4 (ELAV like RNA binding protein 4)
- ELMO1 (engulfment and cell motility 1)
- EPHA6 (EPH receptor A6)
- ERC2 (ELKS/RAB6-interacting/CAST family member 2)
- FGF12 (fibroblast growth factor 12)
- FUT9 (fucosyltransferase 9)
- GABRA1 (gamma-aminobutyric acid type A receptor subunit alpha1)
- GABRA3 (gamma-aminobutyric acid type A receptor subunit alpha3)
- GABRB2 (gamma-aminobutyric acid type A receptor subunit beta2)
- GABRG2 (gamma-aminobutyric acid type A receptor subunit gamma2)
- GALNT8 (polypeptide N-acetylgalactosaminyltransferase 8)
- GPC5 (glypican 5)
- GRIA4 (glutamate ionotropic receptor AMPA type subunit 4)
- GRID2 (glutamate ionotropic receptor delta type subunit 2)
- GRM3 (glutamate metabotropic receptor 3)
- GRM8 (glutamate metabotropic receptor 8)
- HMGCLL1 (3-hydroxy-3-methylglutaryl-CoA lyase like 1)
- HS6ST3 (heparan sulfate 6-O-sulfotransferase 3)
- JAKMIP2 (janus kinase and microtubule interacting protein 2)
- JPH3 (junctophilin 3)
- JPH4 (junctophilin 4)
- KCNH5 (potassium voltage-gated channel subfamily H member 5)
- KCNIP1 (potassium voltage-gated channel interacting protein 1)
- KHDRBS2 (KH RNA binding domain containing, signal transduction associated 2)
- KIF5C (kinesin family member 5C)
- LINGO2 (leucine rich repeat and Ig domain containing 2)
- LRP2 (LDL receptor related protein 2)
- MAPK4 (mitogen-activated protein kinase 4)
- MDGA2 (MAM domain containing glycosylphosphatidylinositol anchor 2)
- MED12L (mediator complex subunit 12L)
- MOB3B (MOB kinase activator 3B)
- MPPED2 (metallophosphoesterase domain containing 2)
- MYCN (MYCN proto-oncogene, bHLH transcription factor)
- MYT1L (myelin transcription factor 1 like)
- NDST3 (N-deacetylase and N-sulfotransferase 3)
- NELL1 (neural EGFL like 1)
- NLGN4X (neuroligin 4 X-linked)
- NOL4 (nucleolar protein 4)
- NPFFR2 (neuropeptide FF receptor 2)
- NRG3 (neuregulin 3)
- NRXN1 (neurexin 1)
- OLFM3 (olfactomedin 3)
- PAK5 (p21 (RAC1) activated kinase 5)
- PCDH11X (protocadherin 11 X-linked)
- PCDH17 (protocadherin 17)
- PCYT1B (phosphate cytidylyltransferase 1B, choline)
- PGBD5 (piggyBac transposable element derived 5)
- PLPPR5 (phospholipid phosphatase related 5)
- POU6F2 (POU class 6 homeobox 2)
- PPM1L (protein phosphatase, Mg2+/Mn2+ dependent 1L)
- PPP2R2B (protein phosphatase 2 regulatory subunit Bbeta)
- PREX2 (phosphatidylinositol-3,4,5-trisphosphate dependent Rac exchange factor 2)
- PTPN5 (protein tyrosine phosphatase non-receptor type 5)
- RAB3C (RAB3C, member RAS oncogene family)
- RIT2 (Ras like without CAAX 2)
- RORB (RAR related orphan receptor B)
- RYR2 (ryanodine receptor 2)
- SALL3 (spalt like transcription factor 3)
- SCG3 (secretogranin III)
- SERTM1 (serine rich and transmembrane domain containing 1)
- SH3GL2 (SH3 domain containing GRB2 like 2, endophilin A1)
- SLAIN1 (SLAIN family member 1)
- SLC35F1 (solute carrier family 35 member F1)
- SLC8A3 (solute carrier family 8 member A3)
- SLITRK3 (SLIT and NTRK like family member 3)
- SLITRK5 (SLIT and NTRK like family member 5)
- SNAP91 (synaptosome associated protein 91)
- SNCA (synuclein alpha)
- SORCS1 (sortilin related VPS10 domain containing receptor 1)
- ST8SIA3 (ST8 alpha-N-acetyl-neuraminide alpha-2,8-sialyltransferase 3)
- STON2 (stonin 2)
- SULT1C4 (sulfotransferase family 1C member 4)
- TCEAL5 (transcription elongation factor A like 5)
- TRIM71 (tripartite motif containing 71)
- UNC5D (unc-5 netrin receptor D)
- VAV3 (vav guanine nucleotide exchange factor 3)
- VSTM2A (V-set and transmembrane domain containing 2A)
